appetite
Homo sapiens, Harmonizome dataset GeneRIF Biological Term Annotations

Set type: biological term
Association: gene-biological term associations from literature-supported statements describing functions of genes
Measurement: association by literature curation

Genes (26):
- AGT (angiotensinogen)
- CARTPT (CART prepropeptide)
- CCK (cholecystokinin)
- CES1 (carboxylesterase 1)
- FASN (fatty acid synthase)
- FBP1 (fructose-bisphosphatase 1)
- FGFR1 (fibroblast growth factor receptor 1)
- FTO (FTO alpha-ketoglutarate dependent dioxygenase)
- GCG (glucagon)
- GDF15 (growth differentiation factor 15)
- GHRL (ghrelin and obestatin prepropeptide)
- GHSR (growth hormone secretagogue receptor)
- GLP1R (glucagon like peptide 1 receptor)
- IGF1 (insulin like growth factor 1)
- INS (insulin)
- INSL5 (insulin like 5)
- LEP (leptin)
- MAP2K3 (mitogen-activated protein kinase kinase 3)
- MC4R (melanocortin 4 receptor)
- NR3C2 (nuclear receptor subfamily 3 group C member 2)
- NUCB2 (nucleobindin 2)
- PPARG (peroxisome proliferator activated receptor gamma)
- PYY (peptide YY)
- RETN (resistin)
- SLC6A14 (solute carrier family 6 member 14)
- TAS2R14 (taste 2 receptor member 14)
